Relations of Homo sapiens CNIH4 in curated interaction databases, through Pathway Commons

CNIH4 interacts with ABCE1 (BioGRID) [PMID 25659154]; ANLN (BioGRID) [PMID 31586073]; CCDC47 (BioGRID) [PMID 35271311]; CFTR (IntAct) [PMID 26618866]; CLEC16A (BioGRID) [PMID 36538041]; CMKLR1 (BioGRID) [PMID 33961781]; COIL (BioGRID) [PMID 34079125]; DDRGK1 (BioGRID) [PMID 32807901]; ECT2 (BioGRID) [PMID 31586073]; ESR2 (BioGRID) [PMID 29509190]; GLP1R (BioGRID) [PMID 26272612]; GPR25 (IntAct/BioGRID) [PMID 32296183]; ILK (IntAct) [PMID 17353931]; LAMTOR1 (BioGRID) [PMID 34079125]; LPAR2 (BioGRID) [PMID 33961781]; NR3C1 (BioGRID) [PMID 31182584]; PDHA1 (BioGRID) [PMID 34079125]; PRC1 (BioGRID) [PMID 31586073]; PRKAB1 (IntAct) [PMID 17353931]; PRKN (BioGRID) [PMID 35256949]; PTPRN (BioGRID) [PMID 27432908]; PTPRO (BioGRID) [PMID 27432908]; REEP5 (BioGRID) [PMID 34079125]; RHOA (BioGRID) [PMID 31871319]; RHOG (BioGRID) [PMID 31871319].
CNIH4 interacts with RHOJ (BioGRID) [PMID 31871319]; SERINC2 (BioGRID) [PMID 33961781]; SLC25A12 (BioGRID) [PMID 32877691]; SYVN1 (BioGRID) [PMID 31056421]; TCTN2 (IntAct/BioGRID) [PMID 26638075]; TCTN3 (IntAct/BioGRID) [PMID 26638075]; TGOLN2 (BioGRID) [PMID 35696571]; TMEM14B (IntAct/BioGRID) [PMID 32296183]; TNFRSF14 (IntAct) [PMID 17353931]; TNFSF8 (BioGRID) [PMID 33961781]; TNIP2 (BioGRID) [PMID 27609421]; TOR1A (IntAct/BioGRID) [PMID 17353931]; TP53 (BioGRID) [PMID 32807901]; TSNARE1 (IntAct/BioGRID) [PMID 32296183]; UNK (BioGRID) [PMID 25737280]; VCP (BioGRID) [PMID 29540532, 29599191]; VIRMA (BioGRID) [PMID 29507755]; WLS (IntAct) [PMID 28734904, 31286866]; ZNG1A (IntAct) [PMID 17353931].